# absent pancreatic beta cells

Organism: Mus musculus (genes given as human orthologs)
Source: Harmonizome dataset MPO Gene-Phenotype Associations
Set type: phenotype
Association: gene-phenotype associations from phenotyping studies of knockout mice
Measurement: association by various assays depending on phenotype

absence of the cells of the pancreas that secrete insulin (Mammalian Phenotype Ontology, MP_0009174)

Genes (7):
EIF2AK3, GLIS3, INS, NEUROG3, NKX2-2, PAX4, PAX6

Link: http://www.informatics.jax.org/searches/Phat.cgi?id=MP:0009174
